GO term: mature chylomicron
Species: Xenopus tropicalis
Database: Gene Ontology annotations
Description: A chylomicron that contains apolipoprotein C2 (APOC2), a cofactor for lipoprotein lipase (LPL) activity, and has a mean diameter of 500 nm and density of 0.95g/ml. Mature chylomicron particles transport exogenous (dietary) lipids from the intestines to other body tissues, via the blood and lymph.
Identifier: GO:0034359
Parent terms: is a chylomicron
Aspect: cellular component
Evidence codes: IBA biological aspect of ancestor

Genes annotated directly (1):
- apob (apolipoprotein B): part of, IBA
